Organism: Homo sapiens
Source: Harmonizome dataset TargetScan Predicted Nonconserved microRNA Targets
Set type: microRNA
Association: target gene-microRNA associations predicted using nonconserved miRNA seed sequences
Measurement: association by computational motif search

Genes (363):
PTPRC, N4BP2L2, PIK3R5, DPP8, POLR1F, CBR1, RUFY2, ZBTB1, CDK1, LYNX1, PLOD2, PKHD1, BBS10, CKAP2, AIM2, ITPRID1, ZNF160, PHYH, HTR1D, CTBS, ANKS1B, COL11A1, VGLL3, APPL2, GNRHR,
PADI3, ELMOD2, TSHR, ANKRD30A, ESRRG, SCUBE1, CP, BCAS2, PPP1CC, BNIP3, RGS20, RAD54B, TCF19, SMIM8, ZNRF3, ZSCAN29, BZW2, ZNF682, LHFPL3, DIO2, GPR4, C5AR2, TOM1L1, SKA3, MTRNR2L7,
SETX, PTPRO, ZKSCAN1, RGS21, SZT2, ARHGAP27, SFTPA1, HS3ST3A1, HEATR1, PTGER3, TRPC5, SNAPIN, USP42, TRMT9B, EEF1AKMT3, IL6ST, APRG1, CMSS1, LAMA4, CFAP91, CALHM5, RPAP1, MSR1, UCP3, SFTPA2,
EPHB1, C3orf62, B3GNT3, EML1, RNF114, PALS1, SOX21, SH3BGR, ZNF615, ZNF586, NUPR2, TYRP1, LILRB5, SIRT4, SNRNP27, TACC1, ZSCAN20, ATP6V0E1, CYBB, GTF2E1, KRTAP1-1, ATP10B, ERLEC1, NPY1R, FIBIN,
ELP3, SLC6A14, UBXN2A, CD55, CSN3, ARL13B, CLYBL, CXCR2, ZNF652, GINS1, SYN3, CAVIN4, AGA, SIM2, ATP1B3, GTF2H3, IL1RAP, GAPT, PPP4R3A, XKR8, AGMO, CNTD1, SIGLEC1, INF2, TCAIM,
ARMC8, ZNF334, RAP2A, STIM2, RIPPLY3, SYTL4, DIO1, NXNL2, BBS7, TBX22, GCH1, UNKL, TFAP2C, ZBTB24, DZIP1L, RPL22L1, KCNAB1, BCL9, KDM4A, IL12RB2, CHST9, MPDZ, ABCB10, ROCK2, PIM1,
TTC22, NEUROG2, DCP1A, FNBP1L, TDP2, RIC8B, MAN2A1, MAPRE2, CD300E, ZBED4, TNFSF13B, ANGPT2, SCML4, ERMN, ACMSD, INPP4B, EPS15, IL17A, CSTF3, CALD1, ARL5B, PPM1A, GRIN3B, TUBE1, IL6R,
CXCL12, PPM1N, MTMR10, BCAN, FAM180A, MVK, FARP2, CD44, RAD17, LEPR, KDF1, NPAT, USP6NL, SLC35E2A, SCNN1B, IGFN1, RGS3, SLC35E2B, ZNF337, ADAMTS18, ITGA2, DBX2, MYOM3, KMT2A, SGMS2,
TLK1, ZNF75D, CSRNP3, RCN2, MAGEB2, ING3, MALT1, MGME1, SOCS5, CFAP20DC, SPOCK3, BOP1, ARHGEF6, SIAH2, PLN, INTS3, UFM1, CISD2, JAG1, CALML4, NR3C2, ZXDB, PIGR, MCM9, ERI2,
CASP7, RALGPS1, FOXA1, PARP8, ZDHHC17, LRAT, BANK1, NAXD, ADH4, LUZP2, GALT, SEMA5B, WDR64, PIGA, MTRNR2L5, PNO1, UBE2QL1, ZC3H15, LYPD6, SUCNR1, CDV3, PCDH18, DNAJA2, FGB, OR7D2,
ABLIM3, ABI3, SMU1, GALNT7, SYT13, ZNF331, ARL2BP, NOX5, KRTAP22-2, PAK5, DNAJA3, MPPED2, GDF6, RNF185, ITSN1, ANKRD17, RASSF8, TMEM151B, QRSL1, PLS1, PDZD9, CRK, ZNF551, ANXA1, GRIA1,
HEPH, THAP4, UNC50, IL13RA2, FSHB, SCN1A, GPRIN3, NCBP1, CYP39A1, MTREX, ME2, GABRP, SAPCD1, TTC23, ZXDA, CARS1, ABCC3, SATB1, HCFC1R1, MYT1L, SRSF9, RAB6D, PRPF38A, PLEKHG1, GOPC,
ALPK2, CEACAM21, ZNF230, MBTPS2, FLT4, ADAMTSL3, GTPBP10, MMP27, OSBPL2, NEDD4L, RAB6C, QPCT, C1orf115, TMEM181, DIABLO, PTAR1, ALAD, YAP1, TPK1, UBTD2, PRRG4, PPP1R7, PICALM, MS4A14, SP4,
SREK1, PRDM1, SMIM17, HSF2, UPF3A, IL21R, ERP44, SACM1L, ARHGEF17, ANKRD6, WDFY3, EREG, ARL5A, HS3ST5, DIPK1A, RPL36A, KCMF1, SELENOF, FGF18, PTPMT1, SF3B3, ITGA6, ZDHHC7, RSPH3, TPM1,
CFAP57, EIF4EBP2, DRD1, MS4A6A, JAZF1, NPEPPS, GPR22, ZNF559-ZNF177, INTS6, ZNF37A, SEL1L3, TMEM154, DLAT

Set: hsa-miR-1267
microRNA 1267. microRNAs (miRNAs) are short (20-24 nt) non-coding RNAs that are involved in post-transcriptional regulation of gene expression in multicellular organisms by affecting both the stability and translation of mRNAs. miRNAs are transcribed by RNA polymerase II as part of capped and polyadenylated primary transcripts (pri-miRNAs) that can be either protein-coding or non-coding. The primary transcript is cleaved by the Drosha ribonuclease III enzyme to produce an approximately 70-nt stem-loop precursor miRNA (pre-miRNA), which is further cleaved by the cytoplasmic Dicer ribonuclease to generate the mature miRNA and antisense miRNA star (miRNA*) products. The mature miRNA is incorporated into a RNA-induced silencing complex (RISC), which recognizes target mRNAs through imperfect base pairing with the miRNA and most commonly results in translational inhibition or destabilization of the target mRNA. The RefSeq represents the predicted microRNA stem-loop. [provided by RefSeq, Sep 2009] (NCBI Entrez Gene Database, 100302286)
Link: http://www.targetscan.org/cgi-bin/targetscan/vert_70/targetscan.cgi?mirg=hsa-miR-1267
